Organism: Caenorhabditis elegans
Source: WormEnrichr library Coexpression Predicted GO Biological Process 2018
Set type: genes predicted for the term from their co-expression with genes already linked to it

Genes (122):
plx-2, mbk-2, mapk-15, cls-3, spc-1, mec-8, F10E7.9, ceh-27, aat-3, pbrm-1, unc-5, sup-37, fmi-1, spat-3, dma-1, magi-1, cfz-2, cdc-25.2, cbp-1, zag-1, ceh-6, let-526, lin-66, cnt-2, unc-73,
lgl-1, unc-84, egl-30, gei-4, pqn-80, ceh-31, tbx-2, lad-2, hbl-1, lin-59, unc-70, snx-27, myrf-2, sdn-1, rabr-1, dyf-1, efn-4, unc-6, dpy-22, F47G4.4, syd-2, kal-1, hmr-1, mig-10, lin-17,
dgn-1, jmjd-3.1, dsh-1, unc-86, sax-3, toca-1, zfp-1, lrch-1, daf-3, ptp-3, syd-1, cst-1, afd-1, crb-1, ten-1, nab-1, egl-46, sfrp-1, lit-1, hst-3.2, elks-1, sor-1, eya-1, ceh-34, chd-3,
ftt-2, bug-1, dlg-1, ceh-20, tlp-1, daf-19, F14B4.1, dep-1, ebax-1, ast-1, ldb-1, syg-2, cdh-3, pha-4, hmg-1.2, ttx-1, rgs-1, mig-15, epc-1, lim-7, pkn-1, dpy-27, let-19, jac-1, dct-1,
ags-3, grdn-1, mab-20, sma-9, coh-1, cam-1, nsy-1, ced-11, twf-2, sop-2, B0198.3, set-16, che-2, daf-1, sup-26, vab-3, epg-7, unc-3, egl-27, madd-2, syg-1, tol-1

Set: positive regulation of transcription, DNA-templated (GO:0045893)
